Organism: Caenorhabditis elegans
Source: WormEnrichr library GO Biological Process AutoRIF
Set type: genes linked to the term through PubMed papers that mention both

Genes (45):
her-1, gld-1, fog-3, mpk-1, mog-4, mog-5, dpy-30, spe-44, rbr-2, fog-2, fem-3, fem-1, F15E6.3, mel-46, dpy-27, dpy-26, swm-1, gld-3, fbf-1, wdr-5.2, set-2, sdc-2, fbf-2, tra-2, cyn-4,
puf-8, mog-3, lig-4, fem-2, ash-2, wdr-5.1, mog-2, cdc-48.1, elt-1, tra-1, tra-3, glp-1, fog-1, sea-1, sdc-3, unc-73, xol-1, mog-1, rme-2, mep-1

Gene list: hermaphrodite germ-line sex determination (GO:0040021)
